Organism: Homo sapiens
Source: ChEA3 tissue library, adipose
Content: genes co-expressed with the factor in samples of this tissue

Co-expressed genes (300):
N4BP2, SLC35F5, RLIM, ZBTB41, TUT7, MAN2A1, EXOC8, HACD4, KLF12, FAM171B, WASHC4, ZNF484, TNPO1, SESN3, ATM, TMTC3, MIB1, ARHGAP5, STK17B, RAB8B, ERCC6L2, DNAJC13, USP46, PTPRG, CHM,
EIF2AK4, REV3L, TENT5A, TOGARAM1, KLHL28, PHACTR2, LCORL, CAND1, NPAT, SPAST, ZBTB11, SPICE1, CHML, OTULIN, TAF2, TRPM7, TCF12, ACAP2, SLC44A1, TMEM184C, LTN1, PTAR1, TBC1D19, ZBED6, FNDC3A,
ANKRD28, KIAA1586, ADAM17, BLTP3B, AP4E1, USP53, ZZZ3, VPS50, ZNF699, FKTN, NUFIP2, PUS7L, TRAPPC11, ZNF81, KLHL9, ZNF573, SOCS4, BEND6, TWSG1, ZBTB38, CSNK1G3, ZC3H12C, AK5, SRPK2, PIGN,
USP38, PHTF1, ZNF800, ITGAV, SKIC3, TP53BP1, RIC1, SWT1, DPY19L3, DENND4C, CPS1, REST, AP3B1, USP45, SMARCAD1, CAMK2D, AC092881.1, SPG11, ADD3, HECTD1, ZDBF2, FAM151B, ZDHHC20, EVC2, VGLL3,
VCPIP1, SLC12A2, ZNF221, FBXO38, TCP11L1, VPS8, ZNF644, PRKD3, REEP3, C6orf120, TMEM65, KDM5A, BACH1, EFR3A, FEM1C, ZMYM1, PIBF1, PAPOLG, ANKRD26, BRWD1, RAPGEF6, DSEL, DHFR2, ARL5B, CEP350,
SMARCA5, ERCC6, FNDC3B, ATL3, METTL15, ADAM9, PHF20L1, TRIP12, ZNF654, GPSM2, HS2ST1, ZNF451, KDM5B, SEC31A, ZBTB34, ADAM10, AFF4, IFT80, FSBP, ZNF148, PLEKHA8, APPBP2, MINDY2, FBXL4, RAB23,
HCFC2, PCDH18, SGMS2, REPS2, HYCC1, TMEM33, RB1CC1, TRIM2, JMY, CEP70, ZCCHC7, ZNF286A, ATP7A, STRN3, APH1B, TRIM23, UBR1, LRIG3, LEMD3, EDEM3, ZSCAN20, KIAA0513, UBE3A, ZMYM4, DMXL1,
TMEM39A, ZMAT3, VPS13A, DENND1B, SLF1, CD109, KIAA0825, BMP2K, TNKS, ERBIN, ITCH, MFAP3, RASSF8, FBXO30, FANCM, LPAR1, SETX, BIRC6, ZNF227, SPTY2D1, SEPTIN11, SIX4, SPRTN, NEK1, PLA2R1,
USP32, RIF1, MOB1A, SCLT1, B3GALNT2, CPLANE1, CLTC, ZNF197, BBX, ATP11C, CHIC1, PARP4, UBR5, ZNF805, SNX14, AHR, SBNO1, TBL1XR1, ARFGEF1, LIN7A, ITGA4, VPS41, TASOR2, TRIM37, RAB3GAP2,
DPY19L4, FNIP1, RP11-526D8.11, LSM11, PPP2R3A, SLC38A9, OSBPL3, ZBTB24, TTC5, ANKRD13C, KIDINS220, HEPH, CAMSAP2, TTC21B, ATP11B, ATRX, PTPDC1, ANKIB1, TMEM161B, NCOA3, PPIP5K2, RBAK, PALS2, PDS5B, WDFY3,
RC3H2, SLC26A2, UBA6, LIN54, TMEM263, RNF111, DNAJC16, DCP2, TRIP11, TPP2, ELP2, ATAD2B, PDS5A, LRRC58, DDX6, SEC23IP, SRFBP1, IPMK, SNX30, GALK2, SMARCA1, ZNF417, CDK6, BORCS5, DIP2B,
PRKCE, TASOR, CLPX, RALGPS2, TMEM106B, TCAF1P1, AQR, ZNF260, AKAP10, KBTBD6, ZSCAN23, LMBRD2, MED13, RP11-259P15.4, ZNF45, TRIM32, KLHL11, PTBP3, GTF3C4, FBXO34, ZNF616, C14orf132, PTGFR, TGS1, PSME4

Transcription factor: IKZF2 (IKAROS family zinc finger 2)
